microRNA set: Tcf3
Species: Mus musculus
Database: miEAA, TransmiR Transcription factors precursor

microRNAs (498):
mmu-let-7e, mmu-let-7g, mmu-let-7i, mmu-mir-101a, mmu-mir-101c, mmu-mir-103-1, mmu-mir-103-2, mmu-mir-106a, mmu-mir-106b, mmu-mir-10b, mmu-mir-1190, mmu-mir-1191b, mmu-mir-1192, mmu-mir-12180, mmu-mir-12181, mmu-mir-12183, mmu-mir-12185, mmu-mir-12186, mmu-mir-12187, mmu-mir-12191, mmu-mir-12193, mmu-mir-12196, mmu-mir-12197, mmu-mir-12201, mmu-mir-12202,
mmu-mir-12203, mmu-mir-124-2, mmu-mir-124-3, mmu-mir-1249, mmu-mir-125a, mmu-mir-125b-1, mmu-mir-126a, mmu-mir-1271, mmu-mir-128-1, mmu-mir-128-2, mmu-mir-129-2, mmu-mir-132, mmu-mir-133b, mmu-mir-135b, mmu-mir-137, mmu-mir-139, mmu-mir-140, mmu-mir-141, mmu-mir-142a, mmu-mir-142b, mmu-mir-143, mmu-mir-144, mmu-mir-145a, mmu-mir-146b, mmu-mir-147,
mmu-mir-148a, mmu-mir-149, mmu-mir-150, mmu-mir-151, mmu-mir-153, mmu-mir-155, mmu-mir-15a, mmu-mir-16-1, mmu-mir-17, mmu-mir-181c, mmu-mir-181d, mmu-mir-182, mmu-mir-183, mmu-mir-1839, mmu-mir-1843a, mmu-mir-1843b, mmu-mir-185, mmu-mir-186, mmu-mir-1892, mmu-mir-1893, mmu-mir-1894, mmu-mir-1896, mmu-mir-1898, mmu-mir-18a, mmu-mir-18b,
mmu-mir-1902, mmu-mir-1904, mmu-mir-1906-1, mmu-mir-1907, mmu-mir-191, mmu-mir-1927, mmu-mir-1929, mmu-mir-1930, mmu-mir-1931, mmu-mir-1933, mmu-mir-1936, mmu-mir-193a, mmu-mir-1941, mmu-mir-1943, mmu-mir-1945, mmu-mir-1946b, mmu-mir-1947, mmu-mir-1948, mmu-mir-1950, mmu-mir-1955, mmu-mir-1956, mmu-mir-1958, mmu-mir-1960, mmu-mir-1963, mmu-mir-1964,
mmu-mir-1966, mmu-mir-1967, mmu-mir-1968, mmu-mir-196a-1, mmu-mir-1970b, mmu-mir-1970c, mmu-mir-1983, mmu-mir-19a, mmu-mir-19b-1, mmu-mir-19b-2, mmu-mir-1b, mmu-mir-200c, mmu-mir-203, mmu-mir-203b, mmu-mir-204, mmu-mir-206, mmu-mir-207, mmu-mir-20a, mmu-mir-20b, mmu-mir-210, mmu-mir-211, mmu-mir-212, mmu-mir-219a-1, mmu-mir-21a, mmu-mir-22,
mmu-mir-223, mmu-mir-23b, mmu-mir-24-1, mmu-mir-25, mmu-mir-26a-2, mmu-mir-26b, mmu-mir-27b, mmu-mir-2861, mmu-mir-28a, mmu-mir-28c, mmu-mir-290a, mmu-mir-290b, mmu-mir-291a, mmu-mir-291b, mmu-mir-292a, mmu-mir-292b, mmu-mir-293, mmu-mir-294, mmu-mir-295, mmu-mir-296, mmu-mir-298, mmu-mir-301a, mmu-mir-302a, mmu-mir-302b, mmu-mir-302c,
mmu-mir-302d, mmu-mir-3057, mmu-mir-3061, mmu-mir-3062, mmu-mir-3063, mmu-mir-3064, mmu-mir-3066, mmu-mir-3067, mmu-mir-3069, mmu-mir-3074-2, mmu-mir-3075, mmu-mir-3077, mmu-mir-3079, mmu-mir-3080, mmu-mir-3082, mmu-mir-3084-1, mmu-mir-3084-2, mmu-mir-3087, mmu-mir-3088, mmu-mir-3089, mmu-mir-3091, mmu-mir-3094, mmu-mir-3095, mmu-mir-3097, mmu-mir-3099,
mmu-mir-30c-1, mmu-mir-30d, mmu-mir-30e, mmu-mir-3100, mmu-mir-3101, mmu-mir-3108, mmu-mir-3112, mmu-mir-320, mmu-mir-326, mmu-mir-33, mmu-mir-331, mmu-mir-339, mmu-mir-342, mmu-mir-343, mmu-mir-345, mmu-mir-346, mmu-mir-3473e, mmu-mir-3473f, mmu-mir-3473g, mmu-mir-350, mmu-mir-3569, mmu-mir-3572, mmu-mir-363, mmu-mir-367, mmu-mir-378a,
mmu-mir-3960, mmu-mir-3965, mmu-mir-3967, mmu-mir-3968, mmu-mir-3971, mmu-mir-423, mmu-mir-425, mmu-mir-451a, mmu-mir-455, mmu-mir-466q, mmu-mir-483, mmu-mir-488, mmu-mir-489, mmu-mir-491, mmu-mir-497b, mmu-mir-499, mmu-mir-5098, mmu-mir-5100, mmu-mir-5101, mmu-mir-5103, mmu-mir-5104, mmu-mir-5104b, mmu-mir-5107, mmu-mir-5114, mmu-mir-5122,
mmu-mir-5123, mmu-mir-5124a, mmu-mir-5125, mmu-mir-5126, mmu-mir-5128, mmu-mir-5129, mmu-mir-5130, mmu-mir-5131, mmu-mir-5133, mmu-mir-5134, mmu-mir-5136, mmu-mir-546, mmu-mir-5615-1, mmu-mir-5617, mmu-mir-5618, mmu-mir-5619, mmu-mir-5620, mmu-mir-5624, mmu-mir-582, mmu-mir-592, mmu-mir-615, mmu-mir-6236, mmu-mir-6352, mmu-mir-6359, mmu-mir-6367,
mmu-mir-6371, mmu-mir-6374, mmu-mir-6376, mmu-mir-6380, mmu-mir-6383, mmu-mir-6387, mmu-mir-6391, mmu-mir-6392, mmu-mir-6394, mmu-mir-6402, mmu-mir-6405, mmu-mir-6406, mmu-mir-6409, mmu-mir-6413, mmu-mir-6418, mmu-mir-6516, mmu-mir-652, mmu-mir-653, mmu-mir-6539, mmu-mir-6540, mmu-mir-6541, mmu-mir-6546, mmu-mir-664, mmu-mir-670, mmu-mir-671,
mmu-mir-6769b, mmu-mir-681, mmu-mir-684-2, mmu-mir-687, mmu-mir-688, mmu-mir-6896, mmu-mir-6897, mmu-mir-6898, mmu-mir-6899, mmu-mir-6900, mmu-mir-6901, mmu-mir-6904, mmu-mir-6905, mmu-mir-6907, mmu-mir-6911, mmu-mir-6912, mmu-mir-6913, mmu-mir-6916, mmu-mir-6917, mmu-mir-6919, mmu-mir-692-1, mmu-mir-6920, mmu-mir-6921, mmu-mir-6922, mmu-mir-6923,
mmu-mir-6924, mmu-mir-6926, mmu-mir-6927, mmu-mir-6928, mmu-mir-693, mmu-mir-6930, mmu-mir-6931, mmu-mir-6932, mmu-mir-6933, mmu-mir-6934, mmu-mir-6935, mmu-mir-6936, mmu-mir-6937, mmu-mir-6938, mmu-mir-6940, mmu-mir-6942, mmu-mir-6943, mmu-mir-6944, mmu-mir-6945, mmu-mir-6946, mmu-mir-6950, mmu-mir-6951, mmu-mir-6952, mmu-mir-6954, mmu-mir-6955,
mmu-mir-6957, mmu-mir-6958, mmu-mir-6959, mmu-mir-6961, mmu-mir-6962, mmu-mir-6963, mmu-mir-6964, mmu-mir-6965, mmu-mir-6967-1, mmu-mir-6967-2, mmu-mir-6968, mmu-mir-697, mmu-mir-6970, mmu-mir-6971, mmu-mir-6973a, mmu-mir-6974, mmu-mir-6975, mmu-mir-6977, mmu-mir-6979, mmu-mir-6982, mmu-mir-6984, mmu-mir-6986, mmu-mir-6987, mmu-mir-6988, mmu-mir-6989,
mmu-mir-6990, mmu-mir-6994, mmu-mir-6995, mmu-mir-6997, mmu-mir-6998, mmu-mir-6999, mmu-mir-700, mmu-mir-7000, mmu-mir-7001, mmu-mir-7002, mmu-mir-7004, mmu-mir-7005, mmu-mir-7006, mmu-mir-7009, mmu-mir-701, mmu-mir-7012, mmu-mir-7013, mmu-mir-7015, mmu-mir-7016, mmu-mir-7019, mmu-mir-702, mmu-mir-7020, mmu-mir-7021, mmu-mir-7022, mmu-mir-7023,
mmu-mir-7026, mmu-mir-7027, mmu-mir-7029, mmu-mir-7031, mmu-mir-7032, mmu-mir-7034, mmu-mir-7035, mmu-mir-7036a, mmu-mir-7036b, mmu-mir-7037, mmu-mir-7039, mmu-mir-704, mmu-mir-7040, mmu-mir-7041, mmu-mir-7042, mmu-mir-7044, mmu-mir-7047, mmu-mir-7048, mmu-mir-705, mmu-mir-7052, mmu-mir-7053, mmu-mir-7054, mmu-mir-7055, mmu-mir-7058, mmu-mir-706,
mmu-mir-7061, mmu-mir-7064, mmu-mir-7065, mmu-mir-7067, mmu-mir-7068, mmu-mir-7069, mmu-mir-7070, mmu-mir-7074, mmu-mir-7075, mmu-mir-7077, mmu-mir-7078, mmu-mir-7079, mmu-mir-7080, mmu-mir-7081, mmu-mir-7082, mmu-mir-7084, mmu-mir-7086, mmu-mir-7087, mmu-mir-7088, mmu-mir-7089, mmu-mir-709, mmu-mir-7090, mmu-mir-7094-1, mmu-mir-7094-2, mmu-mir-7115,
mmu-mir-7116, mmu-mir-7117, mmu-mir-7118, mmu-mir-719, mmu-mir-7219, mmu-mir-7220, mmu-mir-7226, mmu-mir-7227, mmu-mir-7229, mmu-mir-7231, mmu-mir-7235, mmu-mir-7237, mmu-mir-744, mmu-mir-7578, mmu-mir-760, mmu-mir-761, mmu-mir-762, mmu-mir-7647, mmu-mir-7648, mmu-mir-7651, mmu-mir-7654, mmu-mir-7655, mmu-mir-7656, mmu-mir-7657, mmu-mir-7658,
mmu-mir-7659, mmu-mir-7660, mmu-mir-7661, mmu-mir-7663, mmu-mir-7667, mmu-mir-7669, mmu-mir-7671, mmu-mir-7672, mmu-mir-7675, mmu-mir-7676-2, mmu-mir-7677, mmu-mir-7681, mmu-mir-7682, mmu-mir-7683, mmu-mir-7685, mmu-mir-7687, mmu-mir-7688, mmu-mir-7689, mmu-mir-770, mmu-mir-7a-2, mmu-mir-7b, mmu-mir-8092, mmu-mir-8093, mmu-mir-8094, mmu-mir-8095,
mmu-mir-8098, mmu-mir-8100, mmu-mir-8105, mmu-mir-8107, mmu-mir-8108, mmu-mir-8109, mmu-mir-8112, mmu-mir-8114, mmu-mir-8116, mmu-mir-8118, mmu-mir-8119, mmu-mir-8120, mmu-mir-877, mmu-mir-9-2, mmu-mir-9-3, mmu-mir-92a-1, mmu-mir-92a-2, mmu-mir-92b, mmu-mir-93, mmu-mir-96, mmu-mir-9769, mmu-mir-99b, mmu-mir-9b-2
